# tgfbr3

Organism: Homo sapiens
Source: Harmonizome dataset GeneRIF Biological Term Annotations
Set type: biological term
Association: gene-biological term associations from literature-supported statements describing functions of genes
Measurement: association by literature curation

transforming growth factor, beta receptor III. This locus encodes the transforming growth factor (TGF)-beta type III receptor. The encoded receptor is a membrane proteoglycan that often functions as a co-receptor with other TGF-beta receptor superfamily members. Ectodomain shedding produces soluble TGFBR3, which may inhibit TGFB signaling. Decreased expression of this receptor has been observed in various cancers. Alternatively spliced transcript variants encoding different isoforms have been identified for this gene.[provided by RefSeq, Sep 2010] (NCBI Entrez Gene Database, 7049)

Genes (13):
TGFB1, JUND, SMAD3, SMAD1, ACVR1, TGFBR1, OGA, SMAD2, ATOH7, GATA3, ADAMTS18, CARD10, TGFBR3
